PMC2761108__F8
Homo sapiens, Harmonizome dataset PFOCR Pathway Figure Associations 2024

Roles of BMP signaling pathways during SNS development (Pathway Figure Optical Character Recognition, )

Study: PMC2761108
Link: https://pfocr.wikipathways.org/figures/PMC2761108__F8.html
Set type: pathway
Association: protein-pathway associations extracted from figures in published literature
Measurement: association by literature curation

Genes (7):
ASCL1 DBH GATA3 HAND2 PHOX2B SMAD4 TH
